autosomal recessive nonsyndromic deafness 115
Homo sapiens, Alliance of Genome Resources disease annotations

An autosomal recessive nonsyndromic deafness characterized by onset in early childhood of severe sensorineural hearing impairment that has material basis in homozygous or compound heterozygous mutation in the SPNS2 gene on chromosome 17p13.2.

Identifier: DOID:0111643
Synonyms: autosomal recessive deafness 115; DFNB115; hearing loss, autosomal recessive 115; SPNS2-related condition
Parent terms: is a autosomal recessive nonsyndromic deafness
Evidence codes: IAGP association of genotype and phenotype

Associated genes (1):
- SPNS2 (SPNS lysolipid transporter 2, sphingosine-1-phosphate): implicated, IAGP
